Organism: Homo sapiens
Source: Harmonizome dataset CCLE Cell Line Gene CNV Profiles
Set type: cell line
Association: gene-cell line associations by copy number variation of gene across cell lines
Measurement: copy number variation by microarray

High copy number (1161):
MPC1, NMBR, CEP43, RNASET2, LOC100289495, MIR1913, FBXO30, ARFGEF3, IFIH1, KCNH7, LINC00473, TBXT, EPM2A, TCP10L3, TTLL2, RPS6KA2, PBOV1, MIR3939, LINC00602, VTA1, MIR3145, RPS6KA2-IT1, SLC4A10, CCR6, FAP,
NHSL1, HEBP2, PRR18, LOC100507557, HIVEP2, SHPRH, RAB32, SFT2D1, GCA, GCG, DPP4, ADGRG6, GPR31, LOC153910, UNC93A, NHSL1-AS1, CCDC28A, LOC100507462, ABRACL, REPS1, ECT2L, CITED2, LOC645434, HECA, MIR3668,
LOC100132735, TXLNB, FLJ36000, MIR4465, LPA, IL22RA2, OLIG3, PERP, IFNGR1, MTRNR2L1, PASK, ADAT2, PEX3, FUCA2, LOC285740, HYMAI, PLAGL1, LTV1, SF3B5, STX11, ZC2HC1B, MKRN3, MIR4508, GOLGA8S, LRP5,
PHACTR2, HDDC3, MAN2A2, FES, FURIN, UNC45A, RCCD1, PRC1-AS1, BLM, PRC1, SV2B, PDE10A, C6orf118, VPS33B, LINC01277, LOC100130476, TNFAIP3, GRM1, SAMD5, STXBP5, ADGB, KATNBL1P6, TCP10L2, FAM27E5, LINC02693,
PWRN1, NPAP1, MBNL3, NDN, MAGEL2, TBR1, MYH9, AGBL1-AS1, CAHM, DKFZp451B082, PACRG-AS1, QKI, MIR9-3HG, LINC00928, RHCG, MIR9-3, MESP1, MESP2, PEX11A, WDR93, TICRR, PLIN1, MIR5094, ANPEP, ARPIN,
ARPIN-AP3S2, AP3S2, SLCO3A1, APOL1, OPRM1, LINC00052, CRTC3, IPCEF1, CNKSR3, CDRT15L2, ALDH3A1, CCDC144CP, SLC47A2, ULK2, AKAP10, UPP2, LGALS9B, SPECC1, ACVR1, MRPS11, MRPL46, AEN, MIR1179, DET1, MIR3529,
MIR7-2, ISG20, RLBP1, NGRN, PKP4, FANCI, ABHD2, POLG, IDH2, GDPGP1, CIB1, SEMA4B, TTLL13, MFGE8, ACAN, HAPLN3, CCDC148-AS1, NTRK3-AS1, NATD1, TMEM11, MAP2K3, CCDC144NL, USP22, PSMD14, MIR4762,
ATXN10, IYD, SASH1, PLG, ULBP3, RAET1E-AS1, RAET1K, RAET1E, RAET1G, RAET1L, ULBP2, ULBP1, PPP1R14C, STXBP5-AS1, FIGN, AFF2, MED9, RASD1, MIR33B, SREBF1, SMCR5, PEMT, RAI1, MMP23B, SLC35E2B,
PRPSAP2, MIEF2, SHMT1, SMCR8, KRT17P5, LLGL1, FLII, ALKBH5, MYO15A, SACK1G, TOP3A, DRC3, DRG2, ATPAF2, TOM1L2, GID4, EVPLL, SLC5A10, LOC100128176, KATNA1, NUP43, LRP11, ZC3H12D, SUMO4, PPIL4,
ESPNP, SCAF8, UST, PCMT1, PWRN2, SLC22A2, LPAL2, SLC22A3, DCPH1, ZBTB2, MYCT1, VIP, FBXO5, MTRF1L, RGS17, AKAP12, MTHFD1L, TRIM16L, FBXW10, TVP23B, FOXO3B, ZNF286B, ZNF710, KCNJ12, KCNJ18,
PACRG, GOLGA6L5P, GABARAPL3, LETR1, LINC00924, TMEM242, WTAP, SOD2, KIF7, CLDN20, AGBL1, MAS1, AIRN, IGF2R, LOC729603, NMB, SLC22A1, LINC00933, WDR73, ZSCAN2, SCAND2P, SEC11A, DHRS7B, ZNF592, UTRN,
ALDH3A2, RGMA, RNF112, SLC47A1, MFAP4, MAPK7, FAM174B, C15orf32, LINC00930, ST8SIA2, CCDC148, MIR4466, NTRK3, TAGAP, ALPK3, PDE8A, SLC28A1, TANK, LGALS9C, AGPAT4, MAP3K4, AGPAT4-IT1, GINM1, KLHL25, MIR1276,
TAB2, NT5M, PLD6, FLCN, COPS3, MPRIP, MMP23A, TNFRSF13B, EPN2-IT1, SNRPN, EPN2-AS1, B9D1, MIR1180, GRAP, RMND1, TBC1D28, SYNE1, EPN2, MIR4515, TM6SF1, KRT16P2, ZNF774, CCDC144BP, FAM106A, GAL,
TESMIN, TFB1M, SERAC1, SYNJ2-IT1, MRPL18, TCP1, SNORA29, SNORA20, GTF2H5, MIR3692, RSPH3, ACAT2, LOC100129518, MIR3918, LINC02901, OSTCP1, DYNLT1, EZR, SYTL3, TULP4, PNLDC1, UBB, CENPV, UBE2Q2P1, ZNF287,
ZNF624, PIGL, SNORD65, TRPV2, SNORD49B, SNORD49A, SNHG29, LRRC75A, RAMAC, ARID1B, FNDC1, BNC1, MIR548D2, MIR548AA2, USP32P2, SYNJ2, SNX9, GOLGA6L4, CCDC170, LOC440300, GOLGA2P7, C15orf40, BTBD1, SLC25A33, CLEC14A,
SSTR1, ERVK13-1, KCTD5, FAM106C, HDGFL3, IQGAP1, FOXA1, MRPL21, CPT1A, USP32P1, PPP6R3, NOX3, MIR3175, UBE2Q2P16, SH3GL3, ASB9P1, GRAPL, LINC00923, MIR548AP, CCDC144A, EFL1P1, HS6ST2, NR2F2, MIR1469, LATS1,
YWHAH-AS1, YWHAH, GOLGA8EP, LOC100507217, EPHA6, SLC5A4, RFPL2, MIPOL1, CHD2, TIAM2, AP1B1P1, SPATA8, INTS5, GANAB, SLC5A1, ARRDC4, KRT16P3, RGMB-AS1, AKAP13, MCTP2, HERC2P7, SELENOS, LOC100507472, SNRPA1, PRKN,
RFPL1S, RFPL1, TMEM181, DRG1, EIF4ENIF1, MIR3199-1, MIR3199-2, PITPNB, TTC28-AS1, PISD, LOC100289230, CHD1, IGHMBP2, ZNRF3-AS1, DEPDC5, PRR14L, ZNRF3, C22orf31, SFI1, RGMB, PIK3IP1, PATZ1, RHBDD3, FAM174A, RFPL3S,
RFPL3, RTCB, EMID1, LOC339666, FBXO7, XBP1, BPIFC, TIMP3, LOC100133050, HOMER2, KREMEN1, ST8SIA4, MIR3909, TOM1, HMGXB4, MN1, RASD2, APOL5, MRGPRD, MB, MIR4714, APOL3, GAS2L1, MIR3653, SNORD125,
AP1B1, RASL10A, EWSR1, MIR4764, CCDC117, HSCB, LRRK1, HMOX1, LARGE-AS1, TM2D3, CHSY1, CHEK2, LRRC28, SYNM, TTC23, MIR3928, RNF185, LYSMD4, APOL2, DNM1P46, PLA2G3, INPP5J, APOL6, MIR3200, MEF2A,
SLC35E4, SEC14L6, TCN2, PES1, SMTN, DUSP18, GAL3ST1, FAM169BP, SELENOM, MRGPRF, PGPEP1L, TUG1, ALDH1A3, ESR1, APOL4, UQCR10, CABP7, NIPSNAP1, SEC14L4, SDC4P, SEC14L3, SEC14L2, RNF215, MTFP1, OR4F15,
TARS3, OR4F6, PCSK6, SLC35E2A, CDK11A, CDK11B, THOC5, ISX, MORC2-AS1, MORC2, IGF1R, LINS1, ASB7, ZMAT5, SYN3, OR4F13P, ASCC2, MCM5, CCDC157, KIAA1656, NF2, TAAR3P, TAAR1, TAAR2, L3MBTL3,
LIMK2, TBC1D26, SPATA41, LOC391322, GSTT1, RBFOX2, TRIM16, ADAMTS17, GSTTP2, CASTOR1, TBC1D10A, TMEM200A, TMEM244, SAMD3, TAAR5, OSM, LIF, HORMAD2, CERS3, ZNF286A, OSBP2, C6orf58, RABL2B, SF3A1, MIF,
MIF-AS1, KIAA0408, MTCL3, AKAP7, SMLR1, LOC642423, EPB41L2, ARHGAP18, SNORA33, SNORD101, SNORD100, RPS12, SLC18B1, STX7, VNN2, VNN3P, TAAR6, TAAR8, TAAR9, VNN1, THEMIS, TPCN2, FADD, ANO1, ARG1,
LINC01013, ADAMTSL3, GRB14, CCN2, CTAGE9, MED23, OR2A4, ENPP3, RNF146, ECHDC1, LINC00898, LAMA2, ACR, CSRNP3, SLC2A11, DERL3, RPL23AP82, MIAT, MIR548J, SCN3A, MTMR3, GALNT3, SEC23A, PLEKHG1, PTPRK,
C22orf15, VPREB3, ZNF70, CHCHD10, PPP6R2, SNORA70F, SLC38A11, ARSA, ENPP1, TBPL1, MIOX, LMF2, ADM2, NCAPH2, SBF1, CDPF1, FGF4, FGF3, TCF21, LINC01312, LINC00326, SHANK3, FOXRED2, TXN2, MIA2,
GEMIN2, LOC100288846, TRAPPC6B, PNN, AIG1, CRYBA4, LOC284933, CPT1B, CHKB-CPT1B, TFIP11, SRRD, HPS4, TPST2, DENND6B, MIR3201, EIF3D, SCO2, HDAC10, MAPK11, MAPK12, PLXNB2, MMP11, SMARCB1, SLC2A12, RGL4,
WNT7B, GTSE1-DT, PKDREJ, TTC38, CELSR1, FBXO33, LINC01010, TRMU, GTSE1, LOC730668, TYMP, DUX4L7, PRR34-AS1, PRR34, PCDH18, MIR3662, MIR3619, CHKB-DT, CHKB, SYCE3, KLHDC7B, ALDH8A1, ASPHD2, C22orf42, MAPK8IP2,
LINC00639, CRYBB1, CACNG2, HMGA1P7, PDE7B, GRAMD4, GUSBP11, BCLAF1, MTFR2, SSTR3, IL2RB, C1QTNF6, TMPRSS6, MYEOV, CES5AP1, SCN2A, LINC00899, RAC2, SHISAL1, MIRLET7B, MIR4763, SGK1, MIRLET7A3, ZDHHC14, MIR4535,
MOXD1, LINC00207, SGSM3, LOC100128531, CRYBB2, MAP7, RTL6, CERK, IFT27, TUBGCP6, PVALB, NUP50-DT, PPARA, IGLL1, LTO1, FGF19, CCND1, SHANK2, ZDHHC8BP, USP18, CSF2RB, NCF4, SAMM50, PCYT1B, PNPLA3,
PNPLA5, LINC00229, PARVG, MIRLET7BHG, TAFA5, MPPED1, SLC25A1, LHFPL7, EFCAB6-AS1, CRYBB3, CLTCL1, EFCAB6, NOL12, SELENOO, MIR3667HG, MCAT, BIK, LL22NC01-81G9.3, TBC1D22A, CIMIP4, TST, MPST, KCTD17, KIAA0930, MIR1249,
NUP50, COBLL1, SACK1F, LOC100130899, MAP3K5, SULT4A1, LINC01310, PHETA2, NAGA, CYTH4, PARVB, ELFN2, KIAA1671, TSSK2, ESS2, GSC2, MIR33A, DGCR6, TTLL1, PANX2, TRABD, TTLL12, LGALS1, SGSM1, GRK3,
DGCR11, CDC42EP1, LGALS2, SH3BP1, MCHR1, TSPO, PACSIN2, PDXP, ADSL, MIR659, MIR658, PHF21B, ANKRD54, GALR3, GRAP2, PRODH, EIF3L, DGCR5, TOP1P2, PIWIL3, FGG, FGA, FGB, CHADL, EYA4,
SMDT1, NDUFA6, DDT, TNRC6B, ST13, MIR4766, ENTHD1, SNRPD3, LRRC75B, HIRA, MIR1281, CIMAP1B, ARFGAP3, UPK3A, ATP5MGL, SLC35D3, NHEG1, IL20RA, SEZ6L, H1-0, GCAT, MAP9, NPY2R, DDTL, MFNG,
TRIOBP, CARD10, GGA1, DGCR2, FBXW4P1, MAFF, WWOX, LRAT, RBM46, DNAJB7, WBP2NL, RBX1, DRICH1, SIRAL2, DCHS2, MIR4534, SOX10, GUCD1, POLR2F, PHF5A, TOB2, PLRG1, LOC100506122, UFSP2, LRP2BP,
ANKRD37, PDLIM3, CFAP96, CCDC110, SFRP2, SCUBE1, CBX7, NFAM1, SEPTIN3, AHI1-DT, ACSL1, POM121L10P, BCRP3, GGT1, PDGFB, MIR3945, LOC731424, CCDC134, SLED1, RNU12, MOV10L1, SPOCK3, CYB5R3, ATF4, RPS19BP1,
CACNA1I, GUCY1B1, ZBED4, TDO2, ASIC5, STOX2, RIBC2, SMC1B, A4GALT, L3MBTL2, LINC00290, ARFIP1, EP300, RNF175, TLR2, HSP90AA6P, AADAT, FBXW8, FBLN1, APOBEC3D, C22orf23, POLR3H, MLC1, APOBEC3C, ACO2,
MICALL1, TTC28, GSTT2B, SMIM45, TNFRSF13C, XPNPEP3, POLR3G, LYSMD3, MBLAC2, APOBEC3H, ARRDC3-AS1, ARRDC3, SHISA8, CENPM, CSDC2, PMM1, LOC100506472, TAB1, SNORD43, RPL3, SNORD83A, SNORD83B, SNORD139, MGAT3, POM121L1P,
GGTLC2, TEF, LINC01093, MIEF1, MRTFA, HELT, SLF1, SYNGR1, C22orf46P, MIR3140, RANGAP1, APOBEC3A, ANXA2P1, FHDC1, MIR3660, TIGD4, CBX6, DNAL4, MND1, CROCC, TMEM154, SUN2, TOMM22, JOSD1, SLC16A8,
LOC90834, PICK1, NPTXR, BRD1, TMEM184B, GTPBP1, TMEM131L, TLR3, POLDIP3, OGFRP1, TCF20, TRAPPC11, FAM81B, RWDD4, PRAME, SLC25A17, SORBS2, POU4F2, MIR9-2, UPB1, CCNH, MIR4280, RASA1, TMEM161B-DT, TMEM161B,
RPL23AP7, POU5F2, APOBEC3G, APOBEC3F, FAM227A, CBY1, SNU13, NEK1, CLCN3, HPF1, RAB36, SH3RF1, TRIM2, BCR, GPR150, RFESD, CETN3, MGC45800, CBR4, CASP3, XRCC6, DESI1, CENPU, TLL1, CLDN22,
CLDN24, LOC389247, ING2, CDKN2AIP, MIR2277, ALG12, PIM3, CRELD2, SREBF2, ADORA2A, SNORD138, COX7C, RAPGEF1, APOBEC3B, NR2F1, ADORA2A-AS1, MIR4453HG, MIR4453, CSNK1E, LINC01554, GLRX, RHOBTB3, SPATA9, DMC1, HAND2,
HAND2-AS1, NR2F1-AS1, HPGD, IL17REL, LOC648691, GASK1B, ERAP2, MFAP3L, HMGB2, SAP30, SCRG1, LSM6, LOC728175, LINC01095, SLC10A7, MIR9-2HG, CAST, ERAP1, ADAM29, KDELR3, KCNJ4, ARSK, CFAP97, SLC25A4, CEP44,
SNX25, FBXO8, ZC3H7B, MEI1, BAIAP2L2, TRIM61, FAM218A, MIR1305, NMT1, ENPP6, TMEM192, TRIM60, MIR4276, LOC100506085, TENM3, SUSD2, SCARNA18, MIR3977, TMEM167A, XRCC4, GGT5, MAB21L2, ELL2, DDX17, ZNF280A,
ZNF280B, CYP2D6, CYP2D7, NDUFA6-DT, TMEM121B, ZNF827, POM121L9P, WWC2-AS2, CIBAR1P2, LOC340017, PRSS48, ATG10, SKIC3, TMEM144, GALNT7, LNPEP, RNU6-34P, RNU6-33P, MYB, ZDHHC15, IRF2, MEF2C, DCTD, GLRA3, IL15,
PALLD, BAGE, PCSK1, SMIM31, APELA, NBPF22P, RPS23, AHI1, GK3, MSMO1, MIR578, BID, CECR2, BCL2L13, MIR583, ACOT12, ARHGAP8, HAPLN1, VCAN, ATP6V1E1, TTC29, FBXW7, MIR548T, CTSO, IL17RA,
MMAA, C4orf51, KIAA0825, ANP32CP, SPATA4, SPCS3, EDNRA, HDHD5, HDHD5-AS1, ADA2, CECR3

Low copy number (199):
CLNK, GKN1, MAPKAP1, UCHL5, LRFN5, EVC, SENP6, NDUFAF2, LOC100190986, NPIPB3, SMG1P3, SLC7A5P2, BMPR1B, EVC2, RGS2, PBX3, NDUFB3, MYO6, HK1, PTPN5, GCM1, LOC100630923, PRKRIP1, ORAI2, SPATA21,
STS, PART1, MIR1278, GLRX2, RO60, AURKAP1, FHIT, DEPDC1B, PREX2, MANBA, OCRL, GRID2, RAB3GAP2, MIR4467, LRWD1, ALKBH4, MIR5090, POLR2J, H3C3, H2BC3, PIP5K1B, ANK1, HSP90AB2P, RAB28, B3GALT2,
UMAD1, LOC440040, LRRC52, ERCC6L2, AKNAD1, VIRMA, LOC400794, PLCE1, CFDP1, ATP1B3, LOC285768, LMCD1-AS1, ASTN2, PDE4D, MIR4316, CCBE1, TRDN, KIF26B, TNIK, LOC340357, TRHR, TMEM74, ENY2, EBAG9, NUDCD1,
ABRA, ATP6V1C1, KLF10, POLR2J3, MIR4471, PABPC1, SNTG1, AZIN1, MIR548A3, RRM2B, MIR5680, UBR5, PKHD1L1, KCNV1, DCSTAMP, SLEAR, ZNF706, NACA4P, SNX31, POP1, MIR3151, EMC2, FBXO43, POLR2K, TMEM70,
ELOC, COX6C, YWHAZ, ANKRD46, DCAF13, STK10, BAALC-AS2, LRP12, KCNMA1, STAU2-AS1, RPL7, LOC100130301, RDH10, FLJ39080, MIR2052, CERS6, ERICH5, RPL30, SNORA72, RIDA, ODF1, BAALC-AS1, RNF19A, SPAG1, UBE2W,
LY96, SLC25A32, SYBU, ANGPT1, MTDH, MIR5681A, MIR5681B, KCNS2, BAALC, CTHRC1, HEY1, MTERF3, GDAP1, TERF1, PIP4P2, TSPYL5, LAPTM4B, PI15, MIR4661, EIF3E, RGS22, NIPAL2, STMN2, UQCRB, MIR5708,
CFAP418, LOC100500773, NECAB1, OTUD6B, HNF4G, PLEKHF2, LRRC69, SLC26A7, CALB1, MIR875, MIR599, OSR2, RIPK2, RSPO2, MATN2, RBM12B, RBM12B-AS1, FSBP, TMEM67, FZD6, MRPS28, TMEM64, C8orf88, SEPTIN9, SBSPON,
TP53INP1, INTS8, NDUFAF6, CCNE2, ZFHX4-AS1, DECR1, NBN, GEM, CIBAR1, MIR378D2, PDP1, IL7, ZC2HC1A, PKIA, PTDSS1, TPD52, PTPRD, PEX2, DPYS, LOC100288748, ESRP1, DPY19L4, MIR3150B, MIR3150A

Set: JHH7
cell line derived from liver (Cancer Cell Line Encyclopedia)
